# ACTH-independent macronodular adrenal hyperplasia 1

Organism: Drosophila melanogaster
Source: Alliance of Genome Resources disease annotations
Evidence codes: IEA electronic annotation

An ACTH-independent macronodular adrenal hyperplasia that has material basis in somatic mutation in the GNAS gene on chromosome 20q13.32.

Associated genes (1):
- Galphas (G protein alpha subunit s): implicated via orthology, IEA based on GNAS (Hsa)

Identifier: DOID:0111623
Synonyms: ACTH-independent adrenal Cushing syndrome, somatic; ACTH-independent Cushing syndrome; ACTH-independent macronodular adrenocortical hyperplasia; adrenal Cushing syndrome, due to AIMAH; adrenocorticotropic hormone-independent macronodular adrenal hyperplasia; AIMAH
Parent terms: is a ACTH-independent macronodular adrenal hyperplasia; is a Cushing Syndrome
